Organism: Homo sapiens
Source: Human Phenotype Ontology gene annotations

Genes with this phenotype in their diseases (1):
- RECQL4 (RecQ like helicase 4): Rothmund-Thomson syndrome type 2 (ORPHA:221016, occasional)

Further genes annotated to more specific terms (131):
RRAS2 GDF6 COLEC10 GTF2IRD2 FLNB TMEM270 NIPBL BPNT2 UBAP2L RRAS CYP26B1 GLI1 TWIST1 ROR2 COL27A1 KRAS TCF12 FGF16 ELN PIEZO2 BICRA FGFRL1 HOXA11 APC MYH3
RFC2 GTF2I SPRED2 FGF9 NXN SLC26A2 EVC2 DYNC2LI1 EIF4A3 TBX15 BCOR BUD23 IHH MLXIPL TOP2B HDAC8 RPL26 ATP7A TBX22 SETBP1 PRKACA CHST3 MASP1 NOG SMC1A
RAF1 ESCO2 NSD2 RASA2 METTL27 GSC PITX1 MRAS CLIP2 KAT6B SOS2 B3GAT3 POR HOXD13 FGFR3 ZIC1 NONO RIT1 NRAS MYH8 LIMK1 FGFR2 SALL4 VPS37D ANAPC1
MAU2 SOS1 MECOM GTF2IRD1 B3GALT6 CPLX1 PAX3 SF3B4 EIF4H COLEC11 RAD21 HOXA13 FGFR1 MAP3K7 SMAD6 LRP4 CHRNG TBX5 PQBP1 STX1A DONSON BRAF B4GALT7 MAF NCF1
BHLHA9 RBM8A WHCR SHH PTPN11 CANT1 SMOC1 BRD4 XYLT1 FKBP6 DHODH LMBR1 MACROH2A1 DNAJC30 CSGALNACT1 EVC LZTR1 GDF5 PTDSS1 BMPR1B SMC3 LETM1 TFAP2B CHSY1 TBL2
WNT7A BAZ1B CTBP1 CBL FLNA PRKACB

Phenotype: Synostosis involving bones of the upper limbs
An abnormal union between bones or parts of bones of the upper limbs.
Identifier: HP:0100238
Synonyms: Fusion involving bones of the upper limbs
Parent terms: is a Abnormality of upper limb joint; is a Synostosis of joints
Child terms with annotated genes: Radioulnar synostosis (81); Synostosis involving the elbow (11); Synostosis involving bones of the hand (57); Scapulohumeral synostosis (1)
